# regulation of myotube differentiation

Organism: Gallus gallus
Source: Gene Ontology annotations
Aspect: biological process
Evidence codes: IEA electronic annotation; ISS sequence or structural similarity

Any process that modulates the frequency, rate or extent of myotube differentiation. Myotube differentiation is the process in which a relatively unspecialized cell acquires specialized features of a myotube cell. Myotubes are multinucleated cells that are formed when proliferating myoblasts exit the cell cycle, differentiate and fuse.

Genes annotated directly (2):
- SIK1 (salt inducible kinase 1): involved in, IEA
- RBM24 (RNA binding motif protein 24): involved in, ISS

Further genes annotated to more specific terms (18):
WNT3A, MAML1, MYF6, BHLHA15, BHLHE41, MYF5, LMOD3, NKX2-5, ATP11A, HDAC9, EXFABP, WNT4, MYOD1, NOTCH1, CCN3, PIEZO1, FBXO22, MYOG

Identifier: GO:0010830
Parent terms: is a regulation of striated muscle cell differentiation
Regulates: regulates myotube differentiation
Child terms with annotated genes: positive regulation of myotube differentiation (8); negative regulation of myotube differentiation (5); regulation of skeletal muscle fiber development (7); regulation of skeletal muscle fiber differentiation (2)
